COPII vesicle coat assembly
Macaca mulatta, Gene Ontology annotations

The addition of COPII proteins and adaptor proteins to ER membranes during the formation of transport vesicles, forming a vesicle coat.

Identifier: GO:0048208
Synonyms: COPII coating of ER-derived vesicle; COPII vesicle coat formation; COPII vesicle coating
Parent terms: is a vesicle coat assembly; is a protein-containing complex assembly; part of COPII-coated vesicle budding
Aspect: biological process
Evidence codes: IBA biological aspect of ancestor; IEA electronic annotation

Genes annotated directly (6):
- SAR1A (secretion associated Ras related GTPase 1A): involved in, IEA; IBA
- PREB (prolactin regulatory element binding): involved in, IBA; IEA
- A0A5F8AUC0: involved in, IBA
- SAR1B (secretion associated Ras related GTPase 1B): involved in, IEA; IBA
- F7HKL3: involved in, IBA
- PEF1 (penta-EF-hand domain containing 1): involved in, IBA

Genes annotated directly: involved in, IEA (7):
MAPK15 KLHL12 SEC16A MIA3 TFG LRRK2 CUL3
